mitochondrial complex IV deficiency nuclear type 23
Drosophila melanogaster, Alliance of Genome Resources disease annotations

A cytochrome-c oxidase deficiency disease characterized by infantile onset encephalopathy that has material basis in homozygous mutation in the COX11 gene on chromosome 17q22.

Identifier: DOID:0070485
Synonyms: MC4DN23
Parent terms: is a autosomal recessive disease; is a cytochrome-c oxidase deficiency disease
Evidence codes: IEA electronic annotation

Associated genes (1):
- Cox11 (Cytochrome c oxidase copper chaperone COX11): implicated via orthology, IEA based on COX11 (Hsa), COX11 (Sce)
